Disease: osteogenesis imperfecta type 17
Species: Homo sapiens
Database: GenCC gene-disease validity submissions
Identifier: MONDO:0014672

Genes (1):
- SPARC (secreted protein acidic and cysteine rich): moderate (autosomal recessive, Ambry Genetics); limited (autosomal recessive, Illumina) PMID:745554 PMID:10749571; strong (autosomal recessive, Labcorp Genetics (formerly Invitae)) PMID:10749571 PMID:17878319; strong (autosomal recessive, PanelApp Australia) PMID:26027498 PMID:34462290; 1 more
